# CCL4

Organism: Homo sapiens
Source: Harmonizome dataset Pathway Commons Protein-Protein Interactions
Set type: interacting protein
Association: protein-protein associations from low-throughput or high-throughput protein-protein interaction data
Measurement: association by data aggregation

chemokine (C-C motif) ligand 4. The protein encoded by this gene is a mitogen-inducible monokine and is one of the major HIV-suppressive factors produced by CD8+ T-cells. The encoded protein is secreted and has chemokinetic and inflammatory functions. [provided by RefSeq, Dec 2012] (NCBI Entrez Gene Database, 6351)

Genes (9):
CCL3, CCR1, CCR3, CCR5, CCR8, CXCR5, GRK6, IDE, TAF1

Link: http://www.ncbi.nlm.nih.gov/gene/6351
